Organism: Gallus gallus
Source: Gene Ontology annotations
Aspect: biological process
Evidence codes: IBA biological aspect of ancestor

Genes annotated directly (3):
- NTRK1 (neurotrophic receptor tyrosine kinase 1): involved in, IBA
- NTRK2 (neurotrophic receptor tyrosine kinase 2): involved in, IBA
- NTRK3 (neurotrophic receptor tyrosine kinase 3): involved in, IBA

Further genes annotated to more specific terms (21):
- PAFAH1B1 (platelet activating factor acetylhydrolase 1b regulatory subunit 1)
- RARB (retinoic acid receptor beta)
- TMEM132E (transmembrane protein 132E)
- USH1C (USH1 protein network component harmonin)
- CLRN2 (clarin 2)
- ATP8B1 (ATPase phospholipid transporting 8B1)
- GATA3 (GATA binding protein 3)
- PDZD7 (PDZ domain containing 7)
- GABRB3 (gamma-aminobutyric acid type A receptor beta3 subunit)
- JAG2 (jagged canonical Notch ligand 2)
- FGF2 (fibroblast growth factor 2)
- WHRN (whirlin)
- TSKU (tsukushi, small leucine rich proteoglycan)
- IFT88 (intraflagellar transport 88)
- MYO3B (myosin IIIB)
- GRXCR1 (glutaredoxin and cysteine rich domain containing 1)
- JAG1 (jagged canonical Notch ligand 1)
- KCNQ1 (potassium voltage-gated channel subfamily Q member 1)
- GABRA5 (gamma-aminobutyric acid type A receptor alpha5 subunit)
- MYO6 (myosin VI)
- USH2A (usherin)

GO term: mechanoreceptor differentiation
The process in which a relatively unspecialized cell acquires specialized features of a mechanoreceptor, a cell specialized to transduce mechanical stimuli and relay that information centrally in the nervous system.
Identifier: GO:0042490
Parent terms: is a neuron differentiation
Child terms with annotated genes: neuromast hair cell differentiation (1); inner ear receptor cell differentiation (20); mechanoreceptor differentiation involved in mechanosensory epithelium regeneration (2)
